# laminin-221 trimer

Organism: Gallus gallus
Source: Gene Ontology annotations
Aspect: cellular component
Evidence codes: IEA electronic annotation

A laminin complex composed of alpha2, beta2 and gamma1 polypeptide chains.

Genes annotated directly (1):
- LAMA1 (laminin subunit alpha 1): part of, IEA

Identifier: GO:0005609
Synonyms: laminin-221 complex; laminin-4 complex
Parent terms: is a laminin trimer
